Organism: Homo sapiens
Source: Harmonizome
Statements describing functions of genes distilled from biomedical publications

## thiolase
Genes: ACAT1, ACAT2, HADHA, HADHB

## vla4mediated
Genes: ITGA4, ITGAL, ITGB1, ITGB2, RAP1GAP

## nfatc
Genes: GATA3, IL5, NFATC1, NFATC2, NFKB1, TNF

## s3s4
Genes: CACNA1H, HCN1, KCNH2, SCN1A, TMPRSS11E, VCP

## escitalopram
Genes: ABCF1, CYP2C19, CYP2D6, HTR2C, SLC6A4

## ivs5
Genes: AGL, B3GALNT1, CACNA1A, LRPAP1, MC1R

## med
Genes: COL9A2, CRELD2, HIF1A, IL6, MANF, SLC26A2

## tfbs
Genes: CREB1, MEF2A, RPS19, SAA1, SRF, STAT3

## ccp
Genes: C1R, C4BPB, CFHR4, GABBR1, HLA-DRB1, PNLIPRP2

## penton
Genes: BAG3, ITCH, ITGA3, ITGB1, WWP1, WWP2

## venlafaxine
A tertiary amino compound that is N,N-dimethylethanamine substituted at position 1 by a 1-hydroxycyclohexyl and 4-methoxyphenyl group. (Chemical Entities of Biological Interest Ontology, CHEBI_9943)
Genes: ABCB1, COMT, CYP2C19, CYP2D6, DRD2, SLC6A3

## caco2bbe
Genes: ICAM1, SLC3A2, SLC7A8, SLC9A3, WNT5A

## ctf8
Genes: CHTF18, CHTF8, DSCC1, PCNA, POLE

## pi3ksgk1
Genes: KCNQ1, NEDD4L, PIK3CA, SGK1

## ruxolitinib
Genes: JAK1, JAK2, STAT1, STAT3, STAT5A, STAT5B

## alphal
Genes: ICAM1, ICAM3, ITGAL, ITGAM, ITGB2

## taf4btaf12
Genes: TAF12, TAF4B, TAF6, TAF9

## sdhaf1
Genes: SDHA, SDHAF1, SDHAF2, SDHB, SDHC, SDHD

## centrifugal
Genes: COL1A1, ITGA2, ITGB1, MAPK1, SPP1, TNFRSF11B

## enterohepatic
Genes: BAAT, FABP6, FGF19, NR1H4, SLC10A1, SLC10A2

## loader
Genes: CHTF18, CHTF8, DSCC1, PCNA, POLE

## nata
Genes: HTT, NAA10, NAA15, NAA16, NAA50, NAT1

## descents
Genes: CYP1A2, CYP2C19, CYP3A4, CYP3A5, PDCD1, PTGS2

## fbs
Genes: AHR, MAPK1, PIK3CG, SLC2A2, STAT3

## cfim
Genes: CPSF6, CPSF7, HNRNPK, NEAT1, NUDT21

## glucuronides
Genes: ABCC2, ABCC4, ABCG2, CYP2D6, SLC22A8, UGT1A9

## posh
Genes: AKT2, KCNJ1, MAP3K11, PDCD6IP, SH3RF1, SIAH2

## torsades
Genes: ANK2, KCNE1, KCNH2, KCNQ1, SCN5A

## hypersomnia
a large group of disorders characterized by excessive daytime sleepiness (Experimental Factor Ontology, EFO_0005246)
Genes: CHKB, CPT1B, CYP2D6, HLA-DQB1, HLA-DRB1, TRA

## d3d4
Genes: LILRB1, LILRB2, PIGR, TAF1


Collection: GeneRIF Biological Term Annotations
